GO term: manchette assembly
Species: Bos taurus
Database: Gene Ontology annotations
Description: The aggregation, arrangement and bonding together of a set of components to form a manchette.
Identifier: GO:1905198
Synonyms: manchette formation
Parent terms: is a cellular component assembly; part of spermatid development
Aspect: biological process
Evidence codes: IBA biological aspect of ancestor; IEA electronic annotation; ISS sequence or structural similarity

Genes annotated directly (6):
- CCDC146 (coiled-coil domain containing 146): involved in, IEA
- CCDC181 (coiled-coil domain containing 181): involved in, IEA
- CFAP53 (cilia and flagella associated protein 53): involved in, ISS
- MEIG1 (meiosis/spermiogenesis associated 1): involved in, IBA
- PFN4 (profilin family member 4): involved in, ISS; IEA
- SPAG17 (sperm associated antigen 17): involved in, IEA
